Organism: Drosophila melanogaster
Source: Gene Ontology annotations
Aspect: biological process
Evidence codes: IEA electronic annotation

Genes annotated directly (1):
- MFS9 (Major Facilitator Superfamily Transporter 9): involved in, IEA

GO term: sialic acid transport
The directed movement of sialic acid into, out of or within a cell, or between cells, by means of some agent such as a transporter or pore.
Identifier: GO:0015739
Parent terms: is a carboxylic acid transport
